# PIP(20:2(11Z,14Z)/16:0)

Organism: Homo sapiens
Source: Harmonizome dataset HMDB Metabolites of Enzymes
Set type: metabolite
Association: protein-metabolite associations by manual literature curation
Measurement: association by literature curation

Genes (80):
PIGS, PLCXD3, PLSCR3, PIGG, ATP8A1, PIGM, PIGW, ATP8B1, INPP5D, PLCB1, PIGB, INPPL1, PITPNA, PLA1A, PITPNM1, ATP11B, TPTE2, PLSCR5, PIGN, PIGV, ATP11C, PIGL, PITPNB, PIGF, PLCE1,
PISD, PLCG1, PLCB2, ATP10D, PITPNC1, PIGT, ASAP1, ATP8B3, ATP9A, PIGY, PITPNM3, ACAP1, PIK3CD, PIGZ, ATP8B4, ATP8A2, PLTP, PLCXD1, PIGA, PITPNM2, PLCG2, PTDSS2, PIK3CG, PLCH1, PLCXD2,
PLSCR1, PLCB4, PLCD3, PIGQ, PTDSS1, PLSCR4, PIK3C3, PIGX, PLSCR2, PLCD1, PIP4P1, PLCZ1, ATP10B, PLCH2, PIP4P2, PTEN, ATP8B2, PIGH, PLCB3, PIGC, PREX1, ATP10A, PIK3CB, PIGO, PLCD4,
CAVIN2, PIK3CA, ATP11A, PLEKHA8, PIGU

Link: http://www.hmdb.ca/metabolites/HMDB10003
